cell death: increased (myriocin)
Saccharomyces cerevisiae S288C, Saccharomyces Genome Database phenotype annotations

Parent terms: is a cell death: increased

Genes whose perturbation gives this phenotype (2):
- RTA1 (Rta1p): null, classical genetics, increased myriocin-induced cell death compared to wt cells PMID:39104838
- SLI1 (N-acetyltransferase): null, classical genetics, increased myriocin-induced cell death compared to wt cells PMID:39104838
